Organism: Homo sapiens
Source: Enrichr library Orphanet Augmented 2021
Set type: genes associated with a disease
Resource: http://www.orphadata.org/

Genes (100):
ACO1, ADAM9, ARL1, ASCC3, ASPH, BPNT2, C5orf24, CALU, CANX, CAPRIN1, CDC27, CLDN12, CLIC4, CLTC, COPB1, COPB2, COPS2, CTNNAL1, DCBLD2, DPY19L4, EHBP1, EIF2AK4, EMC1, EPRS1, EXT2,
EXTL2, FERMT2, FKBP14, FKBP7, FKTN, GFPT1, GNPNAT1, GPX8, HACD3, HDLBP, HS2ST1, HSP90B1, IARS1, IBTK, IPO5, IPO7, ITGAV, ITGB1, KCTD3, KDELR2, KDELR3, KTN1, LAMB1, LAMC1, LARP4,
LMAN1, LRPPRC, MBTPS2, MCFD2, MLEC, MORF4L2, NCKAP1, PALS1, PCYOX1, PDIA6, PGM3, PLOD2, POFUT1, PPFIBP1, PRKCI, PRRC1, PTPN11, RAB23, RAI14, RARS1, RASSF8, RBFOX2, RCN1, RDX, SEC23A,
SEC31A, SEPTIN11, SEPTIN2, SKIC3, SLC30A9, SLC39A14, SMAD5, SSR3, STT3A, TARS1, TEAD1, TM9SF3, TMED10, TMED2, TMED7, TMEM245, TMEM263, TMTC3, TNPO1, TOMM70, TWSG1, UBE3C, USO1, XPOT, YES1

Gene list: Combined deficiency of factor V and factor VIII ORPHA:35909
